Organism: Aspergillus nidulans FGSC A4
Source: Gene Ontology annotations
Aspect: molecular function
Evidence codes: IBA biological aspect of ancestor; IEA electronic annotation

Genes annotated directly (2):
- ANIA_05447: enables, IBA; IEA
- ANIA_07278 (uncharacterized protein): enables, IBA; IEA

GO term: glutamate decarboxylase activity
Catalysis of the reaction: L-glutamate = 4-aminobutanoate + CO2.
Identifier: GO:0004351
Parent terms: is a carboxy-lyase activity
